Gene set: RIPK2
Species: Homo sapiens
Database: Harmonizome dataset PhosphoSitePlus Substrates of Kinases
Description: receptor-interacting serine-threonine kinase 2. This gene encodes a member of the receptor-interacting protein (RIP) family of serine/threonine protein kinases. The encoded protein contains a C-terminal caspase activation and recruitment domain (CARD), and is a component of signaling complexes in both the innate and adaptive immune pathways. It is a potent activator of NF-kappaB and inducer of apoptosis in response to various stimuli. [provided by RefSeq, Jul 2008] (NCBI Entrez Gene Database, 8767)
Link: http://www.ncbi.nlm.nih.gov/gene/8767
Set type: kinase
Association: substrate-kinase associations from low-throughput or high-throughput phosphoproteomics data
Measurement: association by data aggregation

Genes (1):
- RIPK2 (receptor interacting serine/threonine kinase 2)
